Abnormality of the helix
Homo sapiens, DisGeNET, all sources

UMLS: C1856660
Class: Finding

Score 0.1 to 0.3 (21):
- ALOX12B (arachidonate 12-lipoxygenase, 12R type)
- GPC4 (glypican 4)
- FGFR3 (fibroblast growth factor receptor 3)
- GPC3 (glypican 3)
- NDP (norrin cystine knot growth factor NDP)
- NF1 (neurofibromin 1)
- PEX1 (peroxisomal biogenesis factor 1)
- MAP2K2 (mitogen-activated protein kinase kinase 2)
- PEX2 (peroxisomal biogenesis factor 2)
- PEX5 (peroxisomal biogenesis factor 5)
- SULT2B1 (sulfotransferase family 2B member 1)
- TGM1 (transglutaminase 1)
- CNTNAP1 (contactin associated protein 1)
- SPECC1L (sperm antigen with calponin homology and coiled-coil domains 1 like)
- SETBP1 (SET binding protein 1)
- ABCA12 (ATP binding cassette subfamily A member 12)
- ALOXE3 (arachidonate epidermal lipoxygenase 3)
- SDR9C7 (short chain dehydrogenase/reductase family 9C member 7)
- CYP4F22 (cytochrome P450 family 4 subfamily F member 22)
- NIPAL4 (NIPA like domain containing 4)
- LIPN (lipase family member N)
